Organism: Homo sapiens
Source: ChEA3 tissue library, liver
Content: genes co-expressed with the factor in samples of this tissue

Co-expressed genes (300):
TWIST1, TMSB4XP8, CSNK1E, IBSP, ATN1, ANTXR1, CCN4, GPC4, ARHGAP1, DMP1, CYTH3, XYLT1, PTX4, GPR173, ROBO3, LEF1, CACNA1I, SMG6, RP11-304F15.5, PCSK2, ADARB1, MEPE, DNAH10, KDM3A, CDRT15P2,
FBXO32, AC072052.7, CHSY1, BRF2, PHF1, PANX3, MSANTD2, OR7E154P, LAMP5, SPRR2C, DDX17, CACNB1, ISM1, KRTAP6-2, RP11-216M21.4, SMAD6, DDX24, LIPI, RP11-627D16.2, KLKP1, LORICRIN, VSIG8, RP11-124G5.2, COL11A2, CADPS,
ATG13, SPRR2D, MADD, GATAD2B, RHOQ, BGN, AC016727.3, ZNF496, PDGFB, ZNF532, TMEM119, ELN, CH17-164J11.1, SPOCK3, RASL11B, GEM, GNB3, LDLRAD3, DLG4, RP11-973N13.5, GFPT2, CTD-2367A17.1, NOTCH3, BNIP3P41, MAML2,
PTPDC1, PPP1R18, CCNQP3, FMNL3, HECA, HOXC4, ABR, NPR3, THBS2, ALX4, SYN2, HTRA3, TXLNB, GABRA4, DCHS2, STON1, DDIT4, FNBP4, NXPH3, HMGN1P13, PI15, YEATS2, MTF1, UBTFL8, TGFBI,
SOST, FNDC1, LRRC10B, PRRX1, LCA5, KLK2, PPP3CB, RP11-375A20.1, RBFOX2, RIPPLY2, ZBTB4, IER3, DEPP1, TANC2, TNKS, ENO2, MMP2, BRINP1, TNFAIP6, INHBA, CIMIP2B, PPP4R1L, QSER1, CYP4F34P, SLC9A5,
DGKH, MEDAG, CEMIP, PACS1, WFIKKN2, CELF3, PGM5, ZNF12, APCDD1, LAMC3, IGFBP5, CFAP96, HTR1F, AC013403.13, RNMT, SYNGAP1, SULF1, CLMP, HILPDA, PMS2CL, ADAMTS7, INSC, C1QTNF7, BCL6, FIBIN,
WDR47, P4HA3, KLF7, CHST1, UBR5, SWAP70, POGZ, C2CD2, CSF3, BCL2L2, CNR1, THRAP3, PPP1R14C, TRPC1, ADAM12, NFATC4, CSGALNACT2, AMPD3, SLC7A8, FAM90A20, WDR86, CSMD2, SP7, RP11-330M2.3, UAP1L1,
CHI3L2, RRAGC, ISLR, METRNL, ITGBL1, PDZRN3, SNAI1, ANGPTL4, CYP4F35P, HK2, AC000041.10, WDR26, VEGFA, SPIN1, MUCL1, OR7E157P, CDH13, ADAMTS2, KLF17, SDHDP6, GLIS3, ZNF514, CAPRIN1, RERE, LEP,
RP11-458I4.2, MECP2, IL1A, ATP5PBP5, KIAA0753, MXRA8, KLK15, WAC, PIP5K1A, FAM219A, ITGA10, STX16, ADAMTS4, MNT, ARHGEF19, GGTLC4P, RFTN2, GAS1, TGFB1, ZNF25, ABI3BP, DENND3, TNS1, RP11-155G14.5, TARS3,
ZNF251, HAS1, SIN3B, SPARC, BHLHE41, ENTREP1, DCN, PAFAH1B1, C11orf96, PPFIA4, H2BW2, CD8B2, JHY, STC1, PTPN12, MNMIP1, CLEC4GP1, RP11-216P6.2, RP11-269G24.7, DPF2, MROH9, RABGAP1, RP11-413E1.2, RLF, HSPG2,
MYO9B, LUC7L3, PODNL1, FGF20, GARIN5B, HSPB2, CCNG2, SETD5, DOCK6, RP11-788A1.1, COL16A1, MEIS3, CTD-3074O7.7, CBL, PCDHB15, GDNF, DNAJB5, ERMN, SH3PXD2B, STAC2, AOC2, AC005363.9, TIMP1, SRRM1, LIX1,
SMAD7, RFX3, SUSD6, PDE4A, AC098831.4, MSL1, GARRE1, EMSY, TTC4P1, USP32P3, MMP3, NCOA6, BAZ2A, RAB28P1, GAPDHP48, OPN1LW, GAB2, LRRC3B, RP11-540B6.3, PLEKHG5, SLAMF8, OGN, PHC1, RHOJ, GRID2IP

Transcription factor: PHF21A (PHD finger protein 21A)
